ZNF442 (zinc finger protein 442)
Homo sapiens, ChEA3, GTEx co-expression library

Content: the 300 genes whose expression follows the factor's most closely across GTEx samples

Co-expressed genes (300):
ZNF627, ZNF665, MANEA-DT, TMSB15B, ZNF136, ZNF844, ZEB1-AS1, INPP5B, CWC22, ADAMTS9-AS2, CACTIN-AS1, THUMPD2, PRIMPOL, ALMS1-IT1, ZC3H7A, DDX50, RSL24D1, RBM12B, CFAP97, CNTLN, LENG8-AS1, HDX, ATP11C, NR2F2-AS1, FKBP7,
LINC01265, POLK, ZNF343, CWF19L2, LATS1, ESD, ZNF347, ZNF649, IMMP2L, CTDSPL2, RBM27, ZNF572, LETR1, NUP54, POT1, ZNF322, MAGOHB, PIBF1, STK3, ANAPC10, SETMAR, LINC00630, TASP1, ZNF625, ZNF850,
CCNB1IP1, WDR89, TAF1A, CDC73, MAPK1IP1L, MAP7D3, SMN1, RBPMS-AS1, GUSBP2, TMA16, ADIRF, ZNF17, NTF3, ZNF564, ZNF791, ZNF527, C11orf58, PPIL4, MTHFD2, PAXIP1-AS2, ZFAND1, SHPRH, TYW3, ARNT, MSC-AS1,
MED30, DDX18, RBMS3, VGLL4, ZNF699, WDR75, ROCK1, KHDRBS1, POLR1E, ATF7, ZNF891, RBM43, ZNF26, ZNF670-ZNF695, DPH6, INVS, ZXDA, MANEA, KANSL1L, ZNF718, MTMR8, PRORSD1P, CRTC3, TBX18, ZNF567-DT,
CLIC4, KTN1-AS1, WDFY1, TAMM41, ZNF620, CEP120, ZNF34, AEBP2, ZNF799, PIK3CA, YY2, SLC25A32, RALGAPA1P1, LINC00115, SLC16A1-AS1, CASP8AP2, STXBP4, EVC2, COL18A1, RAB3GAP2, BLOC1S5, ERCC6L2, LINC01473, TAF1, EEF1A1,
EIF2S3, FTX, ARHGAP31-AS1, TGDS, FBXL12, EPS8, RAB30-DT, VIM, MED17, SMAD5, ARSK, ZNF84, PHF3, ZNF790, EPC2, ALG10B, ZSCAN12, ZCCHC7, MTAP, UHRF2, HAUS1, EBF1, CPED1, FBXL3, WASHC4,
TRIM4, PABPC5, TIGD7, CEP57L1, PMS2P3, RBM7, TAS2R20, PHC3, PPIG, IQCE, ZNF880, HMGN4, ZNF225, SRSF3, ZNF383, ATL3, SYF2, SRSF10, TAS2R31, POLA1, UGGT2, EIF3E, POGLUT3, BCOR, FOXC2,
SIX5, ANKRD36B, SLC71A3P, RSU1, SMARCE1, TULP3, ZBTB10, MCAM, ABRAXAS1, LIPT1, TTC27, SEC24B, U2SURP, ZNF70, NBEAL1, ZNF397, ZNF484, ZNF660, ZNF12, TAF2, DUSP12, RPL22, ZNF654, SLC25A21-AS1, ZSCAN20,
TSTD3P, MICA, NMD3, GORAB, UTP23, PCDHGA6, ZNF616, TRDMT1, COL14A1, PITPNB, TRPM7, WTIP, DTWD1, SEC14L1P1, FAM133B, WARS2, TWSG1, ZNF283, PHIP, UTP6, ZNF227, TRABD2B, METTL18, MBNL1, LDLRAD2,
ZKSCAN3, PCDHB12, ZNF395, FAM87B, C5orf34, HCG25, PLEKHA8, CEP44, UBA2, UGDH-AS1, SNORA4, ZCCHC9, ZNF597, EIF3H, MTDH, NKAPP1, NOL8, AFG2A, METTL16, DIS3, PCOLCE-AS1, ZFHX3, ZNF615, SERPING1, STAG1,
LINC01376, RAP1B, HELQ, PCDHGB3, LINC00222, COPS2, TMEM9B, NSA2, OCLM, ZNF268, ZNF639, SMC5, ECD, EXOSC8, SP3, ADPRM, AIMP1, ZNF619, POGLUT2, C2orf76, FCF1, ECM2, ZBTB8A, CCDC59, KLHL20,
SMNDC1, FBXO4, SNORD94, GCC2-AS1, PCDHB9, PCDHGB6, ICE2, FBXO17, TBC1D2B, TERF1, SCAF11, TRMT10B, DORIP1, COMMD6, OSBPL9, ZNF845, ZNF852, PARP16, ZSCAN23, C9orf85, SNRPE, JAK2, RECQL, ZNF841, DNAJC5
